Set: Legg-Calve-Perthes disease
Species: Homo sapiens
Database: Enrichr library Rare Diseases GeneRIF Gene Lists
Set type: genes associated with a disease
Resource: https://www.ncbi.nlm.nih.gov/gene/about-generif

Genes (15):
- TRPS1 (transcriptional repressor GATA binding 1)
- PEPD (peptidase D)
- SELP (selectin P)
- TLR4 (toll like receptor 4)
- LEP (leptin)
- SELE (selectin E)
- COL2A1 (collagen type II alpha 1 chain)
- BAX (BCL2 associated X, apoptosis regulator)
- F5 (coagulation factor V)
- MTHFR (methylenetetrahydrofolate reductase)
- FGB (fibrinogen beta chain)
- IL6 (interleukin 6)
- THBD (thrombomodulin)
- F2 (coagulation factor II, thrombin)
- CBS (cystathionine beta-synthase)
